SLC5A8 (Homo sapiens): relations recorded in curated interaction databases

SLC5A8 interacts with AQP7 (IntAct) [PMID 25416956]; CAV1 (IntAct/BioGRID) [PMID 28514442, 33961781]; CHPT1 (IntAct/BioGRID) [PMID 28514442]; CORO2A (IntAct/BioGRID) [PMID 28514442, 33961781]; DAD1 (IntAct/BioGRID) [PMID 28514442]; ELOVL4 (BioGRID) [PMID 33961781]; GK (IntAct/BioGRID) [PMID 28514442, 33961781]; GPR89A (IntAct/BioGRID) [PMID 28514442, 33961781]; GPR89B (BioGRID) [PMID 28514442, 33961781]; LMNA (BioGRID) [PMID 33961781]; LNPK (IntAct/BioGRID) [PMID 28514442]; LPCAT3 (IntAct/BioGRID) [PMID 28514442]; MBOAT7 (IntAct/BioGRID) [PMID 28514442]; MCU (IntAct/BioGRID) [PMID 28514442, 33961781]; MT-CO1 (IntAct/BioGRID) [PMID 28514442]; MTX3 (IntAct/BioGRID) [PMID 28514442, 33961781]; PDZRN3 (BioGRID) [PMID 31098988]; PXMP2 (IntAct/BioGRID) [PMID 28514442]; RAB3B (IntAct/BioGRID) [PMID 28514442, 33961781]; SLC25A23 (IntAct/BioGRID) [PMID 28514442, 33961781]; SLC25A46 (IntAct/BioGRID) [PMID 28514442, 33961781]; SMAP2 (IntAct/BioGRID) [PMID 28514442]; TMEM11 (IntAct/BioGRID) [PMID 28514442]; TSPO (IntAct/BioGRID) [PMID 28514442, 33961781]; TVP23C (IntAct/BioGRID) [PMID 28514442, 33961781].
SLC5A8 interacts with ZNF703 (IntAct/BioGRID) [PMID 28514442, 33961781].